GO term: negative regulation of centriole elongation
Species: Macaca mulatta
Database: Gene Ontology annotations
Description: Any process that stops, prevents or reduces the frequency, rate or extent of centriole elongation.
Identifier: GO:1903723
Synonyms: down regulation of centriole elongation; down-regulation of centriole elongation; downregulation of centriole elongation
Parent terms: is a negative regulation of cell cycle process; is a regulation of centriole elongation
Regulates: negatively regulates centriole elongation
Aspect: biological process
Evidence codes: IEA electronic annotation

Genes annotated directly (2):
- CHMP2A (charged multivesicular body protein 2A): involved in, IEA
- POC5 (POC5 centriolar protein): involved in, IEA
